MOV10L1
Homo sapiens, miEAA, miRTarBase mature

microRNAs (2):
- hsa-miR-335-5p
- hsa-miR-500a-5p
